Organism: Homo sapiens
Source: KEA3, The Kinase Library library
Content: substrates predicted from peptide-array kinase motifs

Predicted substrates (849):
ABCB1, ABCC4, ABCC5, ABLIM1, ABTB2, ACTA1, ACTA2, ACTB, ACTC1, ACTG1, ACTG2, ACTN2, ADAM10, ADAR, ADCY2, ADCY5, ADCY9, ADGRA2, ADGRB1, ADGRE5, ADGRL1, ADRA1A, ADRA1D, ADSL, AFAP1L1,
AFAP1L2, AFDN, AFF4, AGFG1, AHNAK, AIP, AK2, AK3, AKAP6, AKT1, AKTIP, ALDOA, ALX1, AMPD2, ANK2, ANK3, ANKLE2, ANLN, ANO6, ANXA5, ANXA6, APLP2, APP, APTX, ARAF,
ARAP3, ARF1, ARF3, ARFGEF1, ARFGEF2, ARHGAP17, ARHGAP18, ARHGAP21, ARHGAP32, ARHGAP35, ARHGDIA, ARHGEF11, ARHGEF2, ARHGEF26, ARHGEF7, ARVCF, ASIC1, ASIC2, ASPSCR1, ATAD2B, ATF2, ATG4B, ATM, ATP1A2, ATP2B1,
ATP2B2, ATP2B4, ATP5F1A, ATP8B1, ATRIP, ATRX, ATXN1, BAIAP2L1, BANK1, BAP1, BCLAF1, BLM, BLVRA, BMPR2, BORA, BRAF, BRMS1L, BUD13, CABLES1, CACYBP, CAMK2G, CAMSAP3, CAPN1, CAPZB, CARD11,
CARD9, CARHSP1, CASKIN2, CASP7, CAV1, CAVIN3, CBFA2T2, CCDC124, CCDC85C, CCM2L, CCT3, CD36, CD5, CD6, CDC42EP1, CDCA3, CDCA7, CDCA8, CDK1, CDK11A, CDK11B, CDK16, CDK17, CDKN2A, CDR2L,
CELSR2, CEP170, CERT1, CGN, CHAT, CHCHD3, CHGB, CKAP5, CLASP1, CLDN18, CLK3, CLMN, CLTC, CNOT12, COBLL1, COPS5, CORO1A, CPSF6, CPSF7, CREBBP, CROCC, CRYAB, CSDE1, CSNK2A2, CSNK2B,
CSPG4, CSRP2, CTNNA1, CTNND1, CTTN, CYBA, CYP2E1, CYTH2, CYTH3, DAPK1, DAPP1, DBN1, DCAF7, DCBLD2, DDX1, DDX17, DDX46, DENND1B, DENND4C, DES, DFFA, DIP2B, DKC1, DLG1, DLG4,
DLGAP5, DNAJC6, DNPH1, DOCK10, DOCK7, DOT1L, DRD3, DSP, DST, DTNA, DUS2, DYNC1H1, DYNLT1, E2F7, EEF1A1, EEF1A2, EEF2K, EFCAB14, EFNB2, EGFR, EHD1, EIF2AK2, EIF4B, EIF4G1, ELOA,
ENAH, EPB41L2, EPS8, EPS8L1, EPS8L2, ERBB2, ERBB4, ERCC6L, ERG, ESF1, EVA1B, EVI2A, EZH2, F2RL1, FAM131B, FANCB, FBXO38, FBXW2, FBXW7, FCGR2A, FERMT2, FGD3, FHOD1, FIP1L1, FKBP15,
FKBP4, FLNA, FLOT1, FMNL2, FNBP1, FOXK1, FOXK2, FOXO1, FOXO3, FRK, FRMD4B, FRYL, FSCN1, FXYD1, FZD6, GABBR1, GANAB, GAPDH, GARS1, GDI2, GEMIN8, GFI1, GIPC1, GIPC3, GIT1,
GIT2, GJA1, GLCCI1, GLI2, GLUL, GMNN, GMPS, GNB2, GNB4, GNS, GOLGA2, GOPC, GOT2, GPATCH2, GPATCH4, GPR37, GPRC5A, GPRC5B, GPRIN1, GSDME, GSK3A, GSR, GTF2E2, H3-3A, H3-3B,
H3-4, H3-7, H3C1, H3C10, H3C11, H3C12, H3C13, H3C14, H3C15, H3C2, H3C3, H3C4, H3C6, H3C7, H3C8, HABP4, HASPIN, HCN1, HDAC4, HECTD1, HIRIP3, HLA-E, HNRNPA0, HNRNPA1, HNRNPA1L2,
HNRNPA2B1, HNRNPA3, HNRNPK, HNRNPL, HNRNPM, HNRNPUL1, HOOK2, HSD17B4, HSP90AA1, HSP90AB1, HSPB8, HUWE1, HYAL2, HYCC1, HYCC2, HYOU1, IDH2, IGFBP3, IL2RA, ILF3, ILK, ILRUN, INCENP, INF2, INTS13,
IRF5, IRS1, IRS2, IRS4, ITGB4, ITGB7, ITPKB, ITPRID2, JAK1, JPH1, JUP, KALRN, KATNA1, KCNA5, KCNJ8, KCNMB4, KCNQ1, KCNQ2, KCNQ3, KHDRBS1, KIAA1671, KIDINS220, KIF14, KIF23, KIF2A,
KIF2C, KIT, KLF10, KLF12, KMT2A, KMT2B, KPNA2, KRI1, KRT18, KRT6A, KRT6C, LARP1, LARP7, LAT, LATS1, LATS2, LDHA, LDHAL6A, LDHB, LDHC, LIMA1, LIX1L, LLGL1, LMCD1, LMNA,
LMNB1, LMNB2, LMO7, LPAR1, LPP, LRCH1, LRCH2, LRCH4, LRP2, LRRFIP1, LRRFIP2, LRRK2, LSR, LTB4R, LTV1, LUC7L2, LYAR, MAD1L1, MADD, MAP2K2, MAP3K20, MAP3K3, MAP3K5, MAP3K7, MAP4K1,
MAP4K2, MAP4K3, MAP7, MAP7D3, MAPK15, MAPKAPK2, MARCHF6, MARK2, MARK3, MAST3, MATR3, MAZ, MBOAT1, MCM2, MCM3, MCTS1, MDC1, MED12, MED29, MEPCE, MIA2, MICAL1, MIGA2, MINK1, MOB3C,
MORC3, MORF4L2, MRE11, MSH6, MSL3, MSX2, MTBP, MTCL1, MTCL2, MTM1, MTMR10, MTSS1, MYBPC1, MYBPC2, MYCT1, MYG1, MYH1, MYH13, MYH2, MYH4, MYH8, MYH9, MYO10, MYO18A, MYO1C,
MYO1E, MYO1F, MYO5B, MYOM1, MYOM2, MYPN, NAA15, NAB2, NAP1L5, NAV2, NCAPD3, NCAPH2, NCF1, NEDD1, NEDD4, NEK3, NEMF, NEO1, NES, NF1, NHERF1, NHSL3, NKX3-1, NONO, NOSIP,
NOTCH1, NPAT, NPR3, NR1I2, NR1I3, NR2F6, NR3C1, NRF1, NSD1, NSMCE4A, NUCKS1, NUCLEOLIN, NUMA1, NUP98, OBI1, OBSCN, OGFR, OPRM1, OSBPL1A, OSBPL6, OSBPL8, OSBPL9, OTUD4, P2RX3, P2RY1,
P4HB, PABPC1L2A, PABPC1L2B, PABPC3, PACC1, PACSIN2, PAK2, PAK6, PAPOLA, PARD6B, PARVA, PARVB, PBRM1, PBX2, PCBP1, PCIF1, PDCD4, PDLIM3, PDLIM5, PEAR1, PELI1, PELI2, PFKFB2, PGAM1, PGAM2,
PHAX, PHF14, PHF3, PHKG2, PHLPP1, PIM1, PIMREG, PINK1, PIP4K2A, PITPNA, PKD2, PKN2, PKP1, PKP2, PKP3, PKP4, PLCH1, PLD1, PLEK, PLEKHA5, PLSCR1, PLXNA1, PLXNA2, PLXNA3, PLXNA4,
PNP, POF1B, POLDIP2, POLR1G, POLR2E, POLR3D, POTEE, POTEF, POTEI, POTEJ, PPFIA1, PPFIBP1, PPIA, PPL, PPP1CA, PPP1CB, PPP1CC, PPP1R18, PPP2R5C, PPP2R5D, PRC1, PRDX1, PRICKLE1, PRKCD, PRKCG,
PRKD1, PRKD2, PRP4K, PRPF31, PRR5L, PRRC2B, PRRG4, PSEN1, PSMD11, PTDSS1, PTGDR2, PTK2B, PTPN18, PTPN6, PTPRA, PTPRU, PTTG1, PUF60, PUM1, PUM2, PURA, PYM1, RAB10, RAB23, RAB25,
RAB2A, RAB2B, RAB40C, RAB44, RAB7A, RACGAP1, RACK1, RAF1, RALA, RALGAPA2, RANBP2, RAPH1, RASA1, RASA3, RASGEF1A, RASIP1, RASSF1, RBBP6, RBL2, RBM15, RBM25, RBM26, RBM39, RBM8A, RCC2,
RCOR1, RELL1, REPS1, RET, RFX7, RGS3, RHBDF2, RICTOR, RIF1, RING1, RIPK3, RNF34, RNF40, ROCK2, RPL18A, RPL4, RPP38, RPS11, RPS15, RPS28, RPS6KB1, RPS6KB2, RPS6KC1, RRAS, RUBCN,
SAC3D1, SACK1H, SAFB, SAMD4A, SAPCD2, SART1, SATB1, SBF2, SCAF1, SCAMP4, SCRIB, SENP1, SEPTIN8, SERBP1, SF3A1, SF3B1, SH2B1, SH3RF2, SHB, SHC1, SHOC2, SHROOM3, SIK1, SIPA1L3, SKAP2,
SLAMF6, SLC12A1, SLC12A2, SLC12A3, SLC12A5, SLC18A2, SLC20A2, SLC29A1, SLC2A13, SLC31A1, SLC39A10, SLC45A4, SLC49A4, SLC5A3, SLK, SLTM, SMAD4, SMARCD3, SNAP23, SNRK, SNRPC, SNTA1, SNTB2, SNW1, SNX11,
SOCS6, SON, SP100, SPEG, SPEN, SPN, SPTAN1, SRCAP, SREK1IP1, SRFBP1, SRGAP2, SRRM2, SRSF2, SRXN1, SSH1, SSH2, SSTR2, SSX2IP, STAG2, STARD13, STAT1, STK11, STK26, STK3, STK38L,
STK4, STON2, STRA6, STX4, STYX, SUDS3, SUGP2, SYK, SYNM, TAF2, TAF6L, TAGLN, TAOK1, TAOK2, TBC1D2B, TBC1D5, TC2N, TCEA1, TCF20, TCF3, TERF1, TFPT, TGFBR1, TGM1, THSD1,
TJP1, TJP2, TLN1, TLN2, TMA16, TMC5, TMC6, TMEM245, TNFRSF4, TNIK, TNKS, TNRC6B, TNRC6C, TP53, TP63, TPD52L2, TPR, TRA2B, TRAF3, TRAT1, TRIM24, TRIOBP, TRIP12, TRMT10A, TRPM4,
TRPM7, TRPV4, TRPV6, TSC22D4, TSPYL2, TTBK1, TTC7A, TTF1, TTN, TUBA1A, TUBA1B, TUBA1C, TUBA3C, TUBA3D, TUBA3E, TUBB, TUBB1, TUBB2A, TUBB2B, TUBB3, TUBB4A, TUBB4B, TUBB6, TUBB8, TUT7,
TYRO3, UBE2I, UBE2O, UBE4B, UBXN1, UFD1, UFL1, ULK3, UNK, UPK3BL1, USP34, USP47, UTP15, VCL, VCP, VDAC2, VDAC3, VDR, VEPH1, VHL, VIM, VPS13B, VRK2, VTN, WAC,
WDR13, WDR37, WIPF1, XPO1, XPR1, XRCC1, XRCC5, XRN1, YBX3, YWHAQ, ZBTB21, ZC3H10, ZDHHC18, ZEB1, ZFYVE26, ZMYM3, ZNF24, ZNF592, ZNF638, ZNF687, ZNF830, ZNHIT6, ZNRF2, ZRSR2

Kinase: MEKK1 (mitogen-activated protein kinase kinase kinase 1)
